# ERAD pathway

Organism: Canis lupus familiaris
Source: Gene Ontology annotations
Aspect: biological process
Evidence codes: IBA biological aspect of ancestor; IEA electronic annotation; ISS sequence or structural similarity

The protein catabolic pathway which targets endoplasmic reticulum (ER)-resident proteins for degradation by the cytoplasmic proteasome. It begins with recognition of the ER-resident protein, includes retrotranslocation (dislocation) of the protein from the ER to the cytosol, protein modifications necessary for correct substrate transfer (e.g. ubiquitination), transport of the protein to the proteasome, and ends with degradation of the protein by the cytoplasmic proteasome.

Genes annotated directly (1):
- HSP90B1 (heat shock protein 90 beta family member 1): involved in, ISS; IBA

Genes annotated directly: involved in, IEA (35):
- A0A8I3PCT1
- AMFR (autocrine motility factor receptor)
- CCDC47 (coiled-coil domain containing 47)
- DERL2 (derlin 2)
- DNAJB12 (DnaJ heat shock protein family (Hsp40) member B12)
- DNAJB2 (DnaJ heat shock protein family (Hsp40) member B2)
- DNAJC10 (DnaJ heat shock protein family (Hsp40) member C10)
- EDEM1 (ER degradation enhancing alpha-mannosidase like protein 1)
- EDEM2 (ER degradation enhancing alpha-mannosidase like protein 2)
- EDEM3 (ER degradation enhancing alpha-mannosidase like protein 3)
- FBXO17 (F-box protein 17)
- FBXO27 (F-box protein 27)
- GET4 (guided entry of tail-anchored proteins factor 4)
- HERPUD1 (homocysteine inducible ER protein with ubiquitin like domain 1)
- JKAMP (JNK1/MAPK8 associated membrane protein)
- RCN3 (reticulocalbin 3)
- RHBDD1 (rhomboid domain containing 1)
- RNF139 (ring finger protein 139)
- SEL1L (SEL1L adaptor subunit of ERAD E3 ubiquitin ligase)
- SELENOS (selenoprotein S)
- SGTA (small glutamine rich tetratricopeptide repeat co-chaperone alpha)
- STT3B (STT3 oligosaccharyltransferase complex catalytic subunit B)
- STUB1 (STIP1 homology and U-box containing protein 1)
- TMEM129 (transmembrane protein 129, E3 ubiquitin ligase)
- TMEM67 (transmembrane protein 67)
- TOR1A (torsin family 1 member A)
- TRIM25 (tripartite motif containing 25)
- UBE2G2 (ubiquitin conjugating enzyme E2 G2)
- UBE4B (ubiquitination factor E4B)
- UBQLN1 (ubiquilin 1)
- UBXN8 (UBX domain protein 8)
- UGGT1 (UDP-glucose glycoprotein glucosyltransferase 1)
- UGGT2 (UDP-glucose glycoprotein glucosyltransferase 2)
- VCP (valosin containing protein)
- WFS1 (wolframin ER transmembrane glycoprotein)

Genes annotated directly: involved in, IBA; IEA (33):
FBXO44 UBE2J2 FOXRED2 CLGN RNF5 UBXN4 MARCHF6 ERLIN1 CALR YOD1 LOC119873342 RNF121 CALR3 RNF145 LOC480667 NCCRP1 UBE2J1 ECPAS UFD1 ERLIN2 FBXO2 RNF103 CANX BAG6 FAF2
USP19 DERL3 ANKZF1 SYVN1 FAF1 DNAJB9 RNF175 FBXO6

Genes annotated directly: involved in, IBA (4):
- LOC119877792 (26S proteasome regulatory subunit 10B)
- MAN1A2 (mannosidase alpha class 1A member 2)
- NPLOC4 (NPL4 homolog, ubiquitin recognition factor)
- UBXN10 (UBX domain protein 10)

Genes annotated directly: involved in, IEA; IBA (6):
AUP1 ERLEC1 OS9 TMUB1 TMUB2 UBE4A

Further genes annotated to more specific terms (3):
- BCAP31 (B cell receptor associated protein 31)
- HM13 (histocompatibility minor 13)
- AFG2B (AFG2 AAA ATPase homolog B)

Identifier: GO:0036503
Synonyms: endoplasmic reticulum-associated degradation; protein degradation by ERAD
Parent terms: is a proteasomal protein catabolic process; is a response to endoplasmic reticulum stress; is a response to chemical
Child terms with annotated genes: retrograde protein transport, ER to cytosol (14); ubiquitin-dependent glycoprotein ERAD pathway (2)
